BNIP3 (Homo sapiens): relations recorded in curated interaction databases

BNIP3 interacts with ABTB2 (BioGRID) [PMID 33961781]; AGTR1 (IntAct/BioGRID) [PMID 28298427]; AKAP1 (BioGRID) [PMID 34079125]; ALG3 (IntAct) [PMID 29547901]; AMIGO1 (IntAct/BioGRID) [PMID 32296183]; ARL13B (IntAct/BioGRID) [PMID 32296183]; ATP5MK (BioGRID) [PMID 24981860]; BAG3 (BioGRID) [PMID 31500722]; BCL2 (IntAct/BioGRID/HPRD) [PMID 7954800, 10381623, 10625696, 23504944]; BCL2L1 (BioGRID/HPRD) [PMID 10625696]; BCL2L2 (BioGRID) [PMID 30217970]; BCL2L2-PABPN1 (BioGRID) [PMID 30217970]; BIK (IntAct/BioGRID) [PMID 32296183]; BNIP2 (IntAct/BioGRID) [PMID 32296183]; BNIP3L (IntAct/BioGRID/HPRD) [PMID 10381623, 16189514, 19060904, 21516116, 24981860, 25416956 and 6 more]; CD3E (IntAct/BioGRID) [PMID 32296183]; CD47 (BioGRID/HPRD) [PMID 12690108]; CLDN9 (IntAct/BioGRID) [PMID 32296183]; CLEC7A (IntAct/BioGRID) [PMID 25416956, 32296183]; CLN8 (BioGRID) [PMID 23142642]; CMTM5 (IntAct/BioGRID) [PMID 32296183]; CREB3 (IntAct/BioGRID) [PMID 21516116]; CREB3L1 (IntAct/BioGRID) [PMID 32296183]; EBAG9 (IntAct/BioGRID) [PMID 32296183]; EBP (IntAct/BioGRID) [PMID 32296183].
BNIP3 interacts with ELOVL4 (IntAct/BioGRID) [PMID 32296183]; ENPEP (IntAct/BioGRID) [PMID 28514442, 33961781]; ERGIC3 (IntAct/BioGRID) [PMID 32296183]; ESR2 (BioGRID) [PMID 29509190]; FAM209A (IntAct/BioGRID) [PMID 32296183]; FAM241B (IntAct/BioGRID) [PMID 32296183]; FAM3C (IntAct) [PMID 32296183]; FATE1 (IntAct/BioGRID) [PMID 25416956, 32296183]; FFAR2 (IntAct/BioGRID) [PMID 32296183]; FXYD6 (BioGRID) [PMID 32296183]; GPR152 (IntAct/BioGRID) [PMID 32296183]; GPR37 (IntAct/BioGRID) [PMID 28298427]; GPR42 (IntAct/BioGRID) [PMID 32296183]; HDAC1 (BioGRID) [PMID 19339613]; HIF1A (BioGRID) [PMID 12879018]; HIVEP1 (BioGRID) [PMID 21988832]; HPN (IntAct/BioGRID) [PMID 32296183]; HTR2B (IntAct/BioGRID) [PMID 28298427]; HTRA2 (BioGRID) [PMID 24981860]; IFNGR2 (IntAct/BioGRID) [PMID 32296183]; ITM2B (IntAct) [PMID 31515488]; JAGN1 (IntAct/BioGRID) [PMID 32296183]; KIF14 (BioGRID) [PMID 31586073]; KTN1 (IntAct/BioGRID) [PMID 25416956, 32296183]; LDLRAD1 (IntAct/BioGRID) [PMID 25416956, 32296183].
BNIP3 interacts with LMNA (BioGRID) [PMID 24623722]; MALL (IntAct/BioGRID) [PMID 32296183]; MAP1LC3A (BioGRID) [PMID 31500722]; MAP1LC3B (BioGRID) [PMID 23209295]; MFSD14B (IntAct/BioGRID) [PMID 32296183]; MS4A3 (IntAct/BioGRID) [PMID 32296183]; MTCH1 (BioGRID) [PMID 32877691]; MTCH2 (BioGRID) [PMID 32877691]; MTX2 (BioGRID) [PMID 32877691]; MYO19 (BioGRID) [PMID 24981860]; NCBP1 (BioGRID/HPRD) [PMID 7478990]; NR3C1 (BioGRID) [PMID 31182584]; OPA1 (IntAct/BioGRID) [PMID 20436456]; PINK1 (BioGRID) [PMID 27528605]; PLP2 (IntAct/BioGRID) [PMID 32296183]; PPP4R3B (IntAct/BioGRID) [PMID 28514442, 33961781]; PPTC7 (IntAct/BioGRID) [PMID 27499296, 28514442, 32296183, 33961781]; PRKN (BioGRID) [PMID 27528605]; RAC2 (BioGRID) [PMID 33961781]; REEP2 (IntAct/BioGRID) [PMID 32296183]; RHEB (BioGRID) [PMID 17928295]; RNASEK (IntAct/BioGRID) [PMID 32296183]; RNF149 (BioGRID) [PMID 33961781]; RNF24 (IntAct/BioGRID) [PMID 32296183]; RPRM (IntAct/BioGRID) [PMID 32296183].
BNIP3 interacts with RYBP (IntAct) [PMID 34316702]; SCN3B (IntAct/BioGRID) [PMID 32296183]; SEC22A (IntAct/BioGRID) [PMID 32296183]; SEC23A (IntAct/BioGRID) [PMID 32296183]; SLC31A2 (IntAct/BioGRID) [PMID 32296183]; SLC35B1 (IntAct/BioGRID) [PMID 32296183]; SLC6A17 (IntAct/BioGRID) [PMID 32296183]; SMIM3 (IntAct/BioGRID) [PMID 32296183]; SPACA1 (IntAct/BioGRID) [PMID 32296183]; SQSTM1 (BioGRID) [PMID 31500722]; TGM2 (BioGRID) [PMID 21988832]; TLCD4 (IntAct/BioGRID) [PMID 32296183]; TM4SF18 (IntAct/BioGRID) [PMID 32296183]; TMEM101 (IntAct/BioGRID) [PMID 32296183]; TMEM106C (IntAct/BioGRID) [PMID 32296183]; TMEM11 (IntAct/BioGRID/HPRD) [PMID 16189514, 25416956, 27107012, 28514442, 32296183, 33961781]; TMEM205 (IntAct/BioGRID) [PMID 32296183]; TMEM30A (BioGRID) [PMID 26186194, 33961781]; TMPRSS2 (IntAct/BioGRID) [PMID 32296183]; TMX2 (IntAct/BioGRID) [PMID 32296183]; TNMD (IntAct/BioGRID) [PMID 32296183]; ZDHHC15 (IntAct/BioGRID) [PMID 32296183].